# organic anion transmembrane transporter activity

Organism: Homo sapiens
Source: miEAA, miRPathDB GO Molecular function mature

microRNAs (2):
- hsa-miR-4689
- hsa-miR-6858-5p
